phosphoribosylformylglycinamidine synthase activity
Candida albicans SC5314, Gene Ontology annotations

Catalysis of the reaction: N(2)-formyl-N(1)-(5-phospho-D-ribosyl)glycinamide + L-glutamine + ATP + H2O = 2-(formamido)-N(1)-(5-phospho-D-ribosyl)acetamidine + L-glutamate + ADP + 2 H+ + phosphate.

Identifier: GO:0004642
Parent terms: is a carbon-nitrogen ligase activity, with glutamine as amido-N-donor
Aspect: molecular function
Evidence codes: IBA biological aspect of ancestor

Genes annotated directly (1):
- ADE6 (phosphoribosylformylglycinamidine synthase): enables, IBA
